Organism: Homo sapiens
Source: ChEA3 tissue library, innate immunity
Content: genes co-expressed with the factor in samples of this tissue

Co-expressed genes (300):
RP11-16L9.1, ST13P2, C1orf146, HMGN2P17, RP11-327P2.7, TRAJ22, RP11-615J4.4, CYP21A1P, MTCO2P2, NPRL2, FTH1P22, GZMH, DHX35, CTD-2651B20.4, ACTG1P17, RP11-400K9.1, ZNF764, RPL10AP1, SLC5A9, BTBD6P1, IL5, TRAJ33, CD96, PRF1, TRAJ42,
TRAJ32, KYAT1, AC005154.7, AK3P3, RP11-690G19.4, RPL7AP60, BNIP3P5, RPS20P4, KLRA1P, HASPIN, RPL7P61, FBXW9, AC098614.1, IGHV3OR16-8, RPL9P2, MTND2P2, PSMC1P9, MARK2P9, MTND4P9, MTND1P32, PARS2, CTD-2323K18.2, RPL23AP30, MTND4LP14, ATP5MC1P5,
COX6CP14, RP5-967N21.7, RP11-73E17.3, RP1-197J16.1, OR2H4P, CATSPER3, RPL23AP92, ATP6V0E1P3, RP11-511B7.1, MTND4LP22, NF1P11, IGHV3-57, SPDYE14, RPL30P15, TRAJ3, RP11-347C12.8, RP11-428G5.4, ACTRT1, RP11-609L3.2, TRAJ4, RP11-111F5.6, OMP, CYP4Z2P, SMURF2P1, RP11-81H14.4,
DUX4L33, MSX2P1, RP11-87N24.1, KRTAP13-6P, AMELX, TRAV5, CTC-224D3.1, MTND3P10, RP11-388E23.3, AC087392.1, REXO1L2P, COX6CP6, RP11-815I9.5, AC019185.3, OR2AG2, AC008850.3, RP11-812E19.9, DDI1, IQCF5, ZNF534, SNRPEP5, RPS3AP32, BX072566.1, SLC6A19, RPL31P9,
CTA-276O3.4, SNRPEP3, RPS4XP10, RP11-480G7.2, RP11-874G11.1, KRTDAP, TVP23BP1, BMS1P21, CTB-167G5.3, SFRP5, METTL13, AF186192.5, CENPUP2, OR2Y1, ZNF69, ERVFRD-3, MTND2P32, NF1P6, KRT18P63, RP11-90O23.1, OR1J1, MTCO3P43, RP11-20L24.1, RP11-801G16.2, CD8B,
RP11-304C12.4, RP11-1348G14.7, SUV39H1, IGHV3-71, CCNB3, IL12RB2, MTND5P26, CD2, CCDC197, ZNF730, AC073410.1, RP11-46I8.1, MRPL45, RP11-104G3.7, COX19, CD3D, RP11-123C21.1, RP11-109N23.5, RPL17P26, AC064850.4, RPS3AP54, CKMT2, THEMIS, IGBP1P4, RP11-101E5.7,
SERPINA5, ZNF16, SLC25A5P7, RP11-213G2.5, SERPINB5, IGFL3, PHKA1P1, BUB1B-PAK6, PSG4, HINT1P1, ABC14-864958H18.2, AC004985.12, RBPMSLP, AC009517.2, RP11-505K9.4, NUP85, KLRG1, NPM1P30, GABRR1, RP11-767L7.1, DDX28, SLBP, RP11-681N23.1, ZBTB39, MROH5,
AC010677.5, ABCC8, CTD-2583A14.10, TRGV1, AP5S1, RP4-566D2.1, HMGN1P36, RPL7P34, RP11-378G13.2, OR1R1, OR7E126P, PHACTR2P1, RPL21P66, MTND4P26, RP11-132A1.6, RPS7P4, ARMCX6, AMY1B, RP11-481E4.1, VDAC2P3, KNSTRN, AMY1A, TMEM185A, PAIP1P1, HCG4,
ANTXRLP1, RP11-466F5.6, IFIT6P, RP11-630I5.1, CTC-232H10.1, RP11-700F16.2, SLC5A8, RBFA, RPL23AP18, AKR1E2, PIH1D1, CDCA7, CH17-212P11.4, YIPF3, DUTP6, POLR3DP1, AP001052.1, RP11-553E24.1, ZNF2, TAT, RPS24P13, CTA-313A17.3, RP11-178C3.6, RP11-62J1.3, SNRPGP18,
MCM2, GPS1, HSPD1P6, EOMES, ZNF398, ERICH6B, COL6A4P1, DCP1B, RP11-10G12.2, RP11-555H23.1, CLEC20A, BTF3P9, ETV2, ANKMY1, TPM3P6, IGHV3-7, SPDYE8, MTND2P23, H1-7, PORCN, ECEL1P2, AC073476.1, LINC03124, UBE2D3P1, POLE2,
RPS7P12, SDCBP2, LCK, ZNF565, DPAGT1, HMGB1P31, RP11-20I23.1, RP1-130H16.18, CYP2F1, ADRB3, RP11-412B14.2, WDR77, RPLP1P11, RP11-744K17.8, PARP3, TRBJ1-6, MRM1, SKIC2, SIGMAR1, TCF19, RPL21P28, OLIG3, IGKV2-24, EXOG, CPN1,
MCTS2, PMS2P5, MYH8, ZP2, YES1P1, ASCC2, Z98941.1, TMEM177, RPS24P8, MISFA, CCDC86, CHTF8P1, TBX19, HNRNPA1P50, AC007016.3, CHAC2, TRAJ31, SPOUT1, PSTK, IGHV3-64, RP11-493L12.6, NUTM2D, RPL35P9, POLA1, CSTF2

Transcription factor: ZNF174 (zinc finger protein 174)
